PRKCG (protein kinase C gamma)
Homo sapiens, KEA3, PTMsigDB library

Content: substrates from PTMsigDB

Substrates (17):
- APTX (aprataxin)
- ARHGEF7 (Rho guanine nucleotide exchange factor 7)
- C5AR1 (complement C5a receptor 1)
- CD5 (CD5 molecule)
- CHAT (choline O-acetyltransferase)
- DAB2 (DAB adaptor protein 2)
- DNAJC5 (DnaJ heat shock protein family (Hsp40) member C5)
- GRK2 (G protein-coupled receptor kinase 2)
- GSK3A (glycogen synthase kinase 3 alpha)
- GSK3B (glycogen synthase kinase 3 beta)
- HSP90AA1 (heat shock protein 90 alpha family class A member 1)
- KCNC4 (potassium voltage-gated channel subfamily C member 4)
- KIR3DL1 (killer cell immunoglobulin like receptor, three Ig domains and long cytoplasmic tail 1)
- MAPT (microtubule associated protein tau)
- MMP14 (matrix metallopeptidase 14)
- NGFR (nerve growth factor receptor)
- RPS6KB2 (ribosomal protein S6 kinase B2)
